FER (FER tyrosine kinase)
Homo sapiens, KEA3, Cheng.PPI library

Content: binding partners compiled by Cheng and colleagues

Interacting proteins (20):
- ABI1 (abl interactor 1)
- CALM1 (calmodulin 1)
- CDH1 (cadherin 1)
- CTNNB1 (catenin beta 1)
- CTNND1 (catenin delta 1)
- CTTN (cortactin)
- DNM1 (dynamin 1)
- DNM2 (dynamin 2)
- DNM3 (dynamin 3)
- EGFR (epidermal growth factor receptor)
- ERBB2 (erb-b2 receptor tyrosine kinase 2)
- ERBB3 (erb-b2 receptor tyrosine kinase 3)
- IRS1 (insulin receptor substrate 1)
- JAK1 (Janus kinase 1)
- JUP (junction plakoglobin)
- SCN9A (sodium voltage-gated channel alpha subunit 9)
- SIRT5 (sirtuin 5)
- STAT3 (signal transducer and activator of transcription 3)
- TMF1 (TATA element modulatory factor 1)
- YWHAB (tyrosine 3-monooxygenase/tryptophan 5-monooxygenase activation protein beta)
